# MP_PROLONGED_EXCITATORY_POSTSYNAPTIC_CURRENT_DECAY_TIME

Organism: Mus musculus
Source: MSigDB 2026.2.Mm, Mammalian Phenotype Ontology

increase in the retention time of extracellular glutamate following stimulation

Members (8):
- Dlg3 (discs large MAGUK scaffold protein 3)
- Lzts1 (leucine zipper, putative tumor suppressor 1)
- Cacna1a (calcium channel, voltage-dependent, P/Q type, alpha 1A subunit)
- Slc1a3 (solute carrier family 1 (glial high affinity glutamate transporter), member 3)
- Grid2 (glutamate receptor, ionotropic, delta 2)
- Clstn1 (calsyntenin 1)
- Cdc42ep4 (CDC42 effector protein 4)
- Gabrb3 (GABRB3, gamma-aminobutyric acid type A receptor subunit beta 3)

Exact source: MP:0011273
